microRNA set: GO0000085 g2 phase of mitotic cell cycle
Species: Homo sapiens
Database: miEAA, miRWalk GO mature

microRNAs (75):
- hsa-let-7a-5p
- hsa-let-7b-5p
- hsa-let-7d-5p
- hsa-miR-1-3p
- hsa-miR-100-5p
- hsa-miR-101-3p
- hsa-miR-103a-3p
- hsa-miR-106a-5p
- hsa-miR-106b-5p
- hsa-miR-10a-5p
- hsa-miR-10b-5p
- hsa-miR-122-5p
- hsa-miR-1226-3p
- hsa-miR-124-3p
- hsa-miR-125b-5p
- hsa-miR-126-3p
- hsa-miR-1260b
- hsa-miR-128-3p
- hsa-miR-130a-3p
- hsa-miR-130b-3p
- hsa-miR-141-3p
- hsa-miR-149-3p
- hsa-miR-149-5p
- hsa-miR-155-5p
- hsa-miR-15a-5p
- hsa-miR-16-5p
- hsa-miR-17-3p
- hsa-miR-17-5p
- hsa-miR-181b-5p
- hsa-miR-192-5p
- hsa-miR-193b-3p
- hsa-miR-195-5p
- hsa-miR-196a-5p
- hsa-miR-200b-3p
- hsa-miR-203a-3p
- hsa-miR-205-5p
- hsa-miR-20a-5p
- hsa-miR-21-5p
- hsa-miR-210-3p
- hsa-miR-215-5p
- hsa-miR-221-3p
- hsa-miR-222-3p
- hsa-miR-223-3p
- hsa-miR-23b-3p
- hsa-miR-24-3p
- hsa-miR-26b-5p
- hsa-miR-302d-3p
- hsa-miR-30c-5p
- hsa-miR-32-5p
- hsa-miR-326
- hsa-miR-328-3p
- hsa-miR-330-3p
- hsa-miR-331-3p
- hsa-miR-342-3p
- hsa-miR-34a-5p
- hsa-miR-34c-5p
- hsa-miR-361-5p
- hsa-miR-362-3p
- hsa-miR-3620-3p
- hsa-miR-373-3p
- hsa-miR-375-3p
- hsa-miR-376a-3p
- hsa-miR-423-3p
- hsa-miR-484
- hsa-miR-500a-5p
- hsa-miR-520c-3p
- hsa-miR-532-3p
- hsa-miR-574-5p
- hsa-miR-877-5p
- hsa-miR-885-5p
- hsa-miR-92a-3p
- hsa-miR-92b-3p
- hsa-miR-93-3p
- hsa-miR-93-5p
- hsa-miR-98-5p
